Gene-disease associations from all sources, text mining included, DisGeNET
Organism: Homo sapiens
Each line gives the genes, then the name.

TMIE -> DEAFNESS, AUTOSOMAL RECESSIVE 6
SLC26A5 -> DEAFNESS, AUTOSOMAL RECESSIVE 61
LRTOMT, ANAPC15 -> DEAFNESS, AUTOSOMAL RECESSIVE 63
DCDC2 -> DEAFNESS, AUTOSOMAL RECESSIVE 66
S1PR2, DNMT1 -> DEAFNESS, AUTOSOMAL RECESSIVE 68
PNPT1 -> DEAFNESS, AUTOSOMAL RECESSIVE 70
MSRB3 -> DEAFNESS, AUTOSOMAL RECESSIVE 74
SYNE4 -> DEAFNESS, AUTOSOMAL RECESSIVE 76
LOXHD1 -> DEAFNESS, AUTOSOMAL RECESSIVE 77 (disorder)
PTPRQ, CDH23 -> DEAFNESS, AUTOSOMAL RECESSIVE 84A
OTOGL -> DEAFNESS, AUTOSOMAL RECESSIVE 84B
TBC1D24 -> DEAFNESS, AUTOSOMAL RECESSIVE 86
ELMOD3 -> DEAFNESS, AUTOSOMAL RECESSIVE 88
KARS1 -> DEAFNESS, AUTOSOMAL RECESSIVE 89
SERPINB6 -> DEAFNESS, AUTOSOMAL RECESSIVE 91
CABP2 -> DEAFNESS, AUTOSOMAL RECESSIVE 93
MET -> DEAFNESS, AUTOSOMAL RECESSIVE 97
TSPEAR, WNT10A -> DEAFNESS, AUTOSOMAL RECESSIVE 98
RDX -> DEAFNESS, AUTOSOMAL RECESSIVE, 24
TMPRSS3 -> DEAFNESS, CHILDHOOD-ONSET NEUROSENSORY, AUTOSOMAL RECESSIVE 8
GJB2, GJB6, GJB3, SMIM12 -> DEAFNESS, DIGENIC, GJB2/GJB3 (disorder)
GJB2, GJB6, GJB3 -> DEAFNESS, DIGENIC, GJB2/GJB6 (disorder)
BCAP31 -> DEAFNESS, DYSTONIA, AND CEREBRAL HYPOMYELINATION
MARVELD2 -> DEAFNESS, NEUROSENSORY, AUTOSOMAL RECESSIVE 49
COX1, TRNI, TRNS1 -> DEAFNESS, NONSYNDROMIC SENSORINEURAL, MITOCHONDRIAL
EEF1AKNMT -> DEAFNESS, NONSYNDROMIC, MODIFIER 1 (disorder)
TRNS1 -> DEAFNESS, SENSORINEURAL, WITH NEUROLOGIC FEATURES
PRPS1, POU3F4 -> DEAFNESS, X-LINKED 1 (disorder)
SMPX, CDKL5 -> DEAFNESS, X-LINKED 4 (disorder)
AIFM1 -> DEAFNESS, X-LINKED 5 (disorder)
COL4A6 -> DEAFNESS, X-LINKED 6
GPRASP2 -> DEAFNESS, X-LINKED 7
PIEZO1 -> DEHYDRATED HEREDITARY STOMATOCYTOSIS 1 WITH OR WITHOUT PSEUDOHYPERKALEMIA AND/OR PERINATAL EDEMA
KCNN4 -> DEHYDRATED HEREDITARY STOMATOCYTOSIS 2
EGR2 -> DEJERINE-SOTTAS NEUROPATHY, AUTOSOMAL DOMINANT
MPZ, PMP22 -> DEJERINE-SOTTAS SYNDROME, AUTOSOMAL DOMINANT
CRY1 -> DELAYED SLEEP PHASE DISORDER, SUSCEPTIBILITY TO
HBD -> DELTA-PLUS-THALASSEMIA
HBD -> DELTA-ZERO-THALASSEMIA, KNOSSOS TYPE
GBA -> DEMENTIA, LEWY BODY, SUSCEPTIBILITY TO
